protein import into nucleus (GO:0006606)
Danio rerio, FishEnrichr library GO Biological Process 2018

Set type: genes annotated to a Gene Ontology biological process

Genes (43):
- ipo4 (importin 4)
- si:ch73-182a11
- fam53b (family with sequence similarity 53 member B)
- abrab (actin binding Rho activating protein b)
- si:ch1073-55a19
- tnpo1 (transportin 1)
- heatr3 (HEAT repeat containing 3)
- ran (RAN, member RAS oncogene family)
- tnpo3 (transportin 3)
- hikeshi (heat shock protein nuclear import factor hikeshi)
- si:dkey-29b11
- kpna6 (karyopherin subunit alpha 6)
- pttg1ipb (PTTG1 interacting protein b)
- ipo13b (importin 13b)
- ipo7 (importin 7)
- ipo5 (importin 5)
- nup133 (nucleoporin 133)
- kpna1 (karyopherin subunit alpha 1)
- cse1l (chromosome segregation 1 like)
- nup93 (nucleoporin 93)
- pttg1ipa (PTTG1 interacting protein a)
- ipo11 (importin 11)
- nup88 (nucleoporin 88)
- tnpo2a (transportin 2a)
- nup98 (nucleoporin 98 and 96 precursor)
- ipo9 (importin 9)
- nup153 (nucleoporin 153)
- kpna5 (karyopherin subunit alpha 5)
- nup214 (nucleoporin 214)
- nup85 (nucleoporin 85)
- kpnb1 (karyopherin subunit beta 1)
- abraa (actin binding Rho activating protein a)
- nutf2l (nuclear transport factor 2, like)
- nup155 (nucleoporin 155)
- nup35 (nucleoporin 35)
- dzip1 (DAZ interacting zinc finger protein 1)
- nutf2 (nuclear transport factor 2)
- pom121 (POM121 transmembrane nucleoporin)
- nup107 (nucleoporin 107)
- nxt2 (nuclear transport factor 2-like export factor 2)
- nup62l (nucleoporin 62 like)
- nup188 (nucleoporin 188)
- ipo8 (importin 8)
